Organism: Homo sapiens
Source: Enrichr library Enrichr Submissions TF-Gene Coocurrence
Set type: genes that most often occur with a transcription factor in gene lists submitted by users
Resource: http://amp.pharm.mssm.edu/Enrichr

Genes (299):
ABCE1, ACLY, ACTB, ACTG1, ACTR2, ACTR3, AGO2, AHNAK, ALDOA, APP, ARF4, ARHGAP5, ARID1A, ARID1B, ATP1A1, ATP1B1, ATP2A2, ATP5F1A, ATP5F1B, ATP5F1C, ATP6V1A, AURKB, BAZ1B, BCLAF1, BHLHE40,
BTRC, CALM1, CALR, CAND1, CANX, CAPRIN1, CAPZA2, CCND1, CCT2, CCT3, CCT4, CCT5, CCT6A, CCT7, CCT8, CDC42, CDKN1A, CHD2, CHD4, CLTC, COPS5, CREBBP, CSDE1, CSE1L, CSNK1A1,
CTCF, CTDSP2, CTNNA1, CTNNB1, CUL2, CUL3, DDB1, DDOST, DDR2, DDX1, DDX17, DDX21, DDX3X, DDX5, DEK, DHX15, DHX9, DLD, DNAJA1, DNAJB6, DNM1L, DNPEP, DPYSL2, DUSP6, DYNC1H1,
DYRK1A, EEF1A1, EEF2, EGR1, EIF3A, EIF3B, EIF3E, EIF4A1, EIF4A2, EIF4G1, EIF4G2, EIF5, EP300, EPRS1, ERBIN, ETF1, EWSR1, EZH2, FBXO11, FLNB, FOS, FOXP1, FUBP1, GAPDH, GARS1,
GDI2, GLUD1, GNAS, GPI, GRB2, GSK3B, HDAC1, HDAC2, HIF1A, HMGB1, HNRNPA2B1, HNRNPC, HNRNPD, HNRNPF, HNRNPH1, HNRNPK, HNRNPM, HNRNPR, HNRNPU, HOOK1, HOOK2, HSP90AA1, HSP90AB1, HSP90B1, HSPA4,
HSPA5, HSPA8, HSPA9, HSPD1, HSPH1, HUWE1, IARS1, ILF2, ILF3, IPO5, IPO7, IQGAP1, ITGB1, ITM2C, JUN, KAT2B, KDM1A, KIF5B, KMT2C, KPNA2, KPNB1, LDHA, LRIG1, LRPPRC, MAP2K1,
MAPK1, MAT2A, MATR3, MBNL1, MCM4, MCM6, MCM7, MDM2, MRPS12, MRPS7, MYC, MYH10, MYH9, NAA15, NAMPT, NAP1L1, NCKAP1, NCOA3, NCOR1, NCOR2, NFIB, NOP58, NPM1, NUCLEOLIN, PABPC1,
PAFAH1B1, PARP1, PCNA, PDPK1, PIGU, PIK3R1, PITRM1, PKM, PKN1, POLR1B, POLR1G, POLR2A, PPP1CB, PPP2CA, PPP2R1A, PRDX1, PRKAR1A, PRKCA, PRKCSH, PRKDC, PRMT1, PRNP, PRPF8, PSMA1, PSMA2,
PSMA3, PSMA4, PSMA5, PSMA7, PSMB7, PSMC2, PSMC3, PSMC4, PSMC5, PSMC6, PSMD1, PSMD11, PSMD12, PSMD14, PSMD2, PSMD6, PTEN, PTGES3, PTK2, PTPN11, PXDN, RAB2A, RAB7A, RAC1, RACK1,
RAD21, RAF1, RAN, RANBP2, RB1, RBBP4, RBBP7, RBM39, RDX, RHEB, ROCK2, RPL5, RTN4, SERBP1, SET, SF3B1, SF3B3, SFPQ, SIN3A, SKP1, SMAD3, SMAD4, SMARCA2, SMARCA4, SMARCA5,
SMC3, SPAG9, SPTAN1, SPTBN1, SQSTM1, SRCAP, SRRM2, SRSF1, SSB, STAT1, STAT3, STIP1, SYNCRIP, TARS1, TBL1XR1, TCF4, TCF7L2, TCP1, TFRC, TMPO, TNPO1, TNRC6B, TOP1, TOP2A, TRAF3,
TRIM28, TRIO, TRIP12, TUBA1A, TUBB, UBA2, UBC, UBE2D3, USP7, USP9X, VCP, VIM, VPS35, WNK1, XPO1, XRCC5, XRCC6, YBX1, YWHAB, YWHAE, YWHAG, YWHAH, YWHAQ, YWHAZ

Gene set: CUL1
